Organism: Mus musculus
Source: Alliance of Genome Resources curated wild-type expression
Aspect: anatomical structure
Further genes annotated only to more specific terms: 796

Genes expressed here (16):
- Adcy3 (adenylate cyclase 3): (TS22, immunohistochemistry) PMID:28122017; (TS25, immunohistochemistry) PMID:28122017; 1 more
- Ano1 (anoctamin 1, calcium activated chloride channel): (TS20, RNA in situ) PMID:19059364
- Bcl6 (B cell leukemia/lymphoma 6): (TS25, RNA in situ) PMID:9642131
- Cdh1 (cadherin 1): (TS20, immunohistochemistry) PMID:34486668
- Dmrt2 (doublesex and mab-3 related transcription factor 2): (TS20, RNA in situ) PMID:41165867
- Gmnc (geminin coiled-coil domain containing): (TS23, RNA in situ) PMID:26882546
- Hmga1 (high mobility group AT-hook 1): (TS20, RNA in situ) PMID:8957086
- Idh3a (isocitrate dehydrogenase 3 (NAD+) alpha): (TS22, RNA in situ) PMID:17626619
- Kcnj13 (potassium inwardly-rectifying channel, subfamily J, member 13): (TS26, knock-in reporter) PMID:26402555; (TS25, knock-in reporter) PMID:26402555
- Mcidas (multiciliate differentiation and DNA synthesis associated cell cycle protein): (TS23, RNA in situ) PMID:26882546
- Nedd9 (neural precursor cell expressed, developmentally down-regulated gene 9): (TS20, RNA in situ) PMID:18282814
- Pbx3 (pre B cell leukemia homeobox 3): (TS22, RNA in situ) PMID:16434237; (TS20, RNA in situ) PMID:16434237
- Pim3 (Pim3, proto-oncogene, serine/threonine kinase): (TS25, RNA in situ) PMID:10713710
- Rdh5 (retinol dehydrogenase 5): (TS18, RNA in situ) PMID:9539749; (TS16, RNA in situ) PMID:9539749
- Retnla (resistin like alpha): (TS26, immunohistochemistry) PMID:15117738
- Vasn (vasorin): (TS25, knock-in reporter) PMID:22426063

Structure: respiratory system epithelium
Identifier: EMAPA:32826
Parent terms: is a epithelium; part of respiratory system
Child terms with annotated genes: bronchus epithelium (197); respiratory tract epithelium (192); lung epithelium (694); larynx epithelium (7)
